Organism: Mus musculus
Source: miEAA, GO Annotations indirect mature

microRNAs (2):
mmu-miR-376b-3p mmu-miR-3112-5p

microRNA set: positive regulation of alpha-beta T cell proliferation (GO:0046641)
